Organism: Homo sapiens
Source: Enrichr library COMPARTMENTS Experimental 2025
Set type: proteins located in a subcellular compartment
Resource: https://compartments.jensenlab.org/Search

Genes (1000):
ABL1, ACAD9, ACADM, ACBD3, ACTL6B, ACY1, ADA, ADAMTS1, ADNP, ADPRS, AHNAK, AHNAK2, AHR, AHSA1, AIMP1, AKAP1, AKAP12, AKAP4, AKAP8, AKAP8L, AKAP9, ALDH3A1, ALDH6A1, ALDOB, ALPK2,
ALPL, AMPD3, AMPH, ANAPC11, ANAPC2, ANAPC4, ANKIB1, ANKMY2, ANKRD40, ANLN, APBB2, API5, APOA4, APOOL, ARFIP1, ARGLU1, ARHGEF10, ARHGEF40, ARID1A, ARMC10, ARMCX3, ASCC3, ASMTL, ASXL2, ATF7IP,
ATG2B, ATG7, ATP2C1, ATP5F1B, ATP5IF1, ATP5ME, ATP6V1E1, ATPAF2, ATXN2, BAG3, BARHL2, BARX2, BBS4, BBS7, BCAP31, BCLAF1, BCORL1, BEX3, BICRA, BICRAL, BLZF1, BMS1, BOC, BORCS6, BPGM,
BPNT1, BRCA2, BRD4, BRF2, BRINP1, BSDC1, BTNL8, BUB3, BYSL, CACYBP, CAGE1, CALB2, CALCOCO1, CALCOCO2, CALHM3, CALU, CAMKK2, CANT1, CANX, CAPN14, CAPRIN1, CARS1, CASP8, CBLL1, CBX5,
CCAR1, CCDC12, CCDC124, CCDC136, CCDC137, CCDC174, CCDC24, CCDC40, CCDC47, CCDC57, CCDC59, CCDC6, CCDC86, CCN4, CCNB1, CCNL1, CCNT1, CCT2, CD2AP, CD74, CDAN1, CDC25C, CDC42EP4, CDC45, CDC50A,
CDHR3, CDK5RAP2, CDKL5, CDKN3, CDV3, CDX2, CEBPE, CELF1, CELF3, CENPQ, CEP63, CEP89, CFAP119, CFAP157, CFAP410, CFAP97, CHAMP1, CHCHD2, CHCHD3, CHD1L, CHST12, CHTOP, CIAO2B, CIC, CITED2,
CKAP5, CLCC1, CLOCK, CLPP, CLPX, CLYBL, CMTM2, CNKSR1, CNN3, CNOT3, CNTN5, COA3, COG5, COG7, COL11A1, COPE, COPS3, CORO1B, COX20, COX5B, COX6B1, CPLANE2, CPOX, CRBN, CREB1,
CREB3L1, CREBBP, CRTC2, CRYAB, CRYBG2, CS, CSDE1, CSE1L, CSGALNACT1, CSK, CSTF2, CTBP1, CUL4B, CWC22, CWC25, CWC27, CYB5R3, CYP51A1, DAND5, DCAF11, DCAF5, DCTN6, DCXR, DDHD2, DDIT3,
DDX1, DDX17, DDX18, DDX41, DDX42, DDX5, DDX50, DDX56, DEPDC4, DGLUCY, DHX9, DMXL1, DNAI1, DNAJC2, DNAJC9, DNM1L, DNMT3A, DOCK3, DOCK5, DPF2, DPYSL2, DRAM2, DRAP1, DTD1, DTNBP1,
DUT, EBNA1BP2, ECHS1, EFNB1, EGFR, EIF2B3, EIF3D, EIF3G, EIF3H, EIF4B, EIF4E, EIF4G1, EIF5, EIF5AL1, ELMOD1, ELOVL5, EMD, EML3, EP300, EPG5, EPS8, ERAP2, ERC1, ERC2, ERCC5,
ESF1, ESS2, ETFA, ETFB, ETHE1, ETV4, EWSR1, EXOC4, EXOSC9, EYA3, EZHIP, FABP2, FADD, FAHD1, FAM135B, FAM3C, FAM50A, FAM9B, FASTKD4, FBXL19, FBXL4, FBXO32, FBXO34, FBXO44, FCER2,
FDX1, FGFR4, FHL2, FIP1L1, FKBP3, FKBP4, FKBP5, FMR1NB, FNDC1, FOSL2, FOXO3, FOXP1, FOXP3, FRMD6, FRYL, FSCN1, FTH1, FTSJ3, FUBP1, FUS, FUT8, FXR1, FXYD5, G3BP1, G3BP2,
GABPA, GADL1, GALK1, GALNT2, GAPVD1, GARIN2, GARIN5A, GARS1, GATAD2A, GBP5, GCC1, GCN1, GFM2, GINM1, GMEB1, GNE, GNL2, GNL3, GNMT, GNPDA1, GOLGA1, GOLGA2, GOLGA8B, GOLGB1, GOLIM4,
GOLM1, GOLM2, GOPC, GORASP1, GORASP2, GPATCH1, GPATCH4, GPKOW, GPSM2, GPX7, GRPEL1, GRPEL2, GRSF1, GSDMC, GSTP1, GTF2I, GTF3C6, GTPBP8, H2AC4, H3-4, H3C7, HADH, HADHA, HAL, HAUS6,
HBP1, HDAC1, HDAC6, HDAC9, HDGF, HDGFL2, HDHD5, HDX, HELQ, HEXIM1, HIBADH, HINT2, HIVEP3, HNRNPA0, HNRNPC, HNRNPK, HNRNPM, HNRNPR, HNRNPU, HNRNPUL1, HROB, HS6ST2, HSDL2, HSF4, HSP90AB1,
HSP90B1, HSPA5, HSPA9, HSPB1, HSPD1, IARS2, ICA1L, ID2, IDH3A, IFI16, IFRD2, IFT20, IGF2BP2, IL17RC, IL1R2, IL37, ILF2, IMMT, INTS12, INTS8, IPO5, IRF2, IRF2BPL, IRF9, JPH4,
JPT2, JSRP1, JUN, JUND, KARS1, KAT6A, KCMF1, KCNQ2, KCTD18, KGD4, KHDRBS1, KHSRP, KIAA0586, KIAA1671, KIF11, KIF1C, KIF20A, KIF4A, KIF4B, KNL1, KNOP1, KRI1, KRR1, KRT13, KRT8,
KTN1, KYAT1, LAPTM4A, LARP1B, LARP4, LARP4B, LBR, LDLR, LFNG, LGALS1, LGI3, LGMN, LHFPL6, LMNB1, LMX1A, LOC112694756, LPCAT1, LPIN2, LRCH3, LRGUK, LRPPRC, LRRC23, LRRC41, LRRC46, LRRC59,
LRRC71, LSMEM1, LTA4H, LTN1, LTV1, LUC7L3, LYSMD3, LYST, MAGED2, MAML1, MAN1A2, MAP1B, MAP1S, MAP2K4, MAP4, MAPK6, MAPRE1, MARS1, MASP2, MAVS, MAX, MCM4, MCM6, MCMBP, MCOLN2,
MCPH1, MCRS1, MDH2, MEF2C, MEF2D, MEIS1, METTL14, METTL17, MGMT, MICOS10, MIER1, MIPEP, MIS18A, MKI67, MKX, MLF2, MMP1, MOK, MORC3, MORF4L1, MPHOSPH10, MRE11, MRPL30, MRPL41, MRPL45,
MRPL50, MRPS22, MRPS30, MRPS9, MRTFB, MSH6, MSL1, MTA1, MTA2, MTDH, MTIF2, MYO5C, NAA20, NAALAD2, NACC1, NAP1L1, NAPEPLD, NASP, NCBP2, NCOR1, NCSTN, NDUFAF1, NDUFAF2, NDUFB6, NDUFV3,
NELFA, NES, NIFK, NIPSNAP2, NKTR, NLRP10, NLRP14, NME7, NME8, NMT1, NOC2L, NOL10, NOL8, NOLC1, NOM1, NONO, NOP16, NOP2, NOP56, NOP58, NPAT, NPM1, NPY, NQO1, NR5A2,
NSFL1C, NSMAF, NSMCE4A, NTPCR, NUCB2, NUDC, NUDT22, NUMA1, NUP153, NUP188, NUP35, NUP50, NUP54, NUTF2, OBSCN, OCIAD2, ODAD3, OGDH, OPTN, OTUD3, OTUD5, OXA1L, P4HA1, P4HB, PABPC1,
PABPC4, PAFAH1B3, PAPOLA, PARN, PARP14, PBX1, PCDHB11, PCK2, PCM1, PCMT1, PCNT, PDCL, PDCL3, PDE8A, PDIA3, PDLIM3, PDPR, PDS5A, PDS5B, PDSS2, PDXDC1, PEG10, PELP1, PES1, PFDN2,
PGM1, PGM2, PHACTR3, PHB2, PHF20, PHF20L1, PHF3, PI4KB, PILRB, PKM, PLCB2, PLCG1, PLD5, PLEC, PM20D1, PMEPA1, PNPLA1, POGZ, POLDIP3, POLM, POLN, POLR1F, POLR1G, POLR2A, POLR2F,
POLR3B, POLR3C, POLR3E, POMP, PPHLN1, PPIG, PPIL4, PPM1G, PPM1K, PPP1R13B, PPP1R42, PPP1R8, PPP2R5E, PPP4R2, PPP4R3A, PPP4R3B, PPP4R4, PPP6R1, PRCC, PRDX4, PRKCA, PROSER3, PROX1, PRPF19, PRPF4,
PRPF40A, PRRC2C, PSAT1, PSIP1, PSMA5, PSMD10, PSMD7, PSMF1, PTBP1, PTPDC1, PTPMT1, PTPN1, PTPRE, PTPRH, PUF60, PUM1, PWWP2B, PYGL, PYURF, QKI, QRICH1, RAB3C, RACGAP1, RAD17, RAD21,
RAD23B, RAD51, RAD9A, RALY, RAMAC, RARB, RARG, RARS1, RASEF, RASGRF1, RBBP6, RBBP7, RBM10, RBM12, RBM15B, RBM25, RBM26, RBM27, RBM33, RBM38, RBM48, RBM5, RBM6, RBM8A, RC3H1,
RCAN2, RCC1, RECQL, RELA, RESF1, REXO1, RFC5, RFK, RGMA, RGN, RGS16, RNASE3, RNF111, RNF169, RNF19B, RNF2, RNF208, RPL10L, RPL12, RPL14, RPL15, RPL22L1, RPL30, RPL35, RPLP1,
RPS10, RPS14, RPS15, RPS20, RPS25, RPS6KA5, RPS6KB1, RPS8, RPUSD3, RRBP1, RRM2B, RRP1B, RSBN1L, RSL1D1, RSL24D1, RTN4, RUSC1, S100A6, SAAL1, SAFB, SARNP, SART1, SCAF11, SCAF4, SCAF8,
SCAMP2, SCG2, SCRN2, SDF4, SECISBP2L, SENP2, SEPTIN12, SEPTIN9, SERBP1, SERHL2, SERPINB5, SERTAD2, SERTAD4, SETD1A, SETDB1, SETMAR, SF3A1, SF3A3, SF3B6, SFPQ, SFXN1, SGTA, SH2D4A, SHC2, SHMT2,
SIK3, SIM2, SIN3A, SKA1, SLC10A3, SLC1A5, SLC25A13, SLC25A31, SLC26A8, SLC30A6, SLC35F4, SLC38A10, SLC67A2, SLC6A14, SLC9A5, SLITRK3, SMAD3, SMAD9, SMARCB1, SMARCC1, SMARCC2, SMARCE1, SMCR8, SMTN, SMU1,
SND1, SNRPA1, SNRPC, SNW1, SNX9, SOAT1, SON, SOS1, SOX9, SP2, SPACA9, SPAG7, SPAG9, SPTB, SRPK1, SRPK2, SRPX2, SRRM1, SRRM2, SRRT, SRSF11, SRSF6, SRSF7, SSBP1, ST13,
STAU2, STC2, STIM1, STOM, STRN3, SUB1, SUCLA2, SUGP1, SUGP2, SUN2, SUPT20H, SUPT5H, SURF2, SYAP1, SYCP2L, SYMPK, TAB1, TACC3, TACO1, TAF1, TAF11, TAF15, TANC2, TARBP1, TARDBP,
TBL1XR1, TBL3, TBP, TCEANC, TCF20, TCIRG1, TCOF1, TDRKH, TEFM, TERB2, TESK2, TET2, TFAM, TGOLN2, THAP4, THOC1, THRAP3, TICRR, TIMM9, TIMMDC1, TIPARP, TJAP1, TKT, TMA16, TMC3,
TMEM132C, TMEM144, TMEM87A, TMEM94, TMEM98, TMF1, TMPO, TNFAIP1, TNFAIP8, TNKS, TOMM20, TOMM22, TOMM70, TOR1AIP1, TOX2, TPD52, TPGS2, TPR, TRAP1, TRIM28, TRIM3, TRIM32, TRIM52, TRMT44, TRUB2,
TSC2, TSHZ1, TSPAN18, TSPAN33, TSTD1, TTC1, TTC19, TTC27, TTF1, TTI2, TUFM, TXNDC11, TXNL1, U2AF1, U2AF2, UBA1, UBA3, UBAP1, UBE2C, UBE4A, UBQLN2, UBTF, UCKL1, UHRF2, UNK,
UPF3B, URB1, USF3, USP2, USP22, USP24, USP33, USP36, USP47, UTP6, VAPA, VAPB, VCF2, VHL, VIL1, VIM, VPS13A, VPS26C, VPS50, VWA5B1, WAPL, WDHD1, WDR27, WDR31, WDR81,
WDR93, WIPF2, WRN, WRNIP1, WTAP, WWTR1, XPO5, XRCC1, YARS1, YBX1, YBX3, YIPF3, YLPM1, ZBTB11, ZBTB2, ZC3H14, ZC3H15, ZC3H18, ZC3H4, ZC3HAV1L, ZCCHC7, ZCCHC8, ZDHHC18, ZFHX3, ZFPL1,
ZFR2, ZFTRAF1, ZMYM3, ZNF142, ZNF148, ZNF280A, ZNF3, ZNF317, ZNF326, ZNF347, ZNF470, ZNF507, ZNF544, ZNF574, ZNF584, ZNF638, ZNF655, ZNF687, ZNF695, ZNF70, ZNF800, ZNF821, ZNF862, ZSCAN1, ZSCAN21

Set: INTRACELLULAR ANATOMICAL STRUCTURE
